microRNA set: NONHSAG047232
Species: Homo sapiens
Database: miEAA, NPInter mature

microRNAs (6):
- hsa-miR-129-5p
- hsa-miR-1298-5p
- hsa-miR-136-3p
- hsa-miR-374a-3p
- hsa-miR-374b-3p
- hsa-miR-410-3p
